# protein palmitoleylation

Organism: Caenorhabditis elegans
Source: Gene Ontology annotations
Aspect: biological process
Evidence codes: ISS sequence or structural similarity

The covalent attachment of a palmitoleyl group to a protein.

Genes annotated directly (1):
- mom-1 (Protein-serine O-palmitoleoyltransferase porcupine): involved in, ISS

Identifier: GO:0045234
Synonyms: protein amino acid palmitoleylation
Parent terms: is a protein lipidation; is a protein acylation
